Transcription factor: MNX1 (motor neuron and pancreas homeobox 1)
Species: Homo sapiens
Database: ChEA3 tissue library, adipose
Content: genes co-expressed with the factor in samples of this tissue

Co-expressed genes (300):
GOLT1A, FOXA3, KIF12, IL22RA1, PNLIP, GNMT, BHLHA15, KIRREL2, AQP8, RP11-331F4.4, AQP12A, CPA2, SERPINA4, SYCN, AQP12B, GCG, REG1CP, CTRB2, SST, SPINK1, PLA2G1B, CEL, INS, REG1A, PRSS3P2,
REG1B, PRSS1, PNLIPRP2, CTRB1, REG3G, CELA3A, GP2, CLPS, PRSS2, CELA3B, CPA1, SLC39A5, CUZD1, CPB1, SERPINI2, CELA2A, PNLIPRP1, GUCA1C, CTRC, OLFM4, CELA2B, AMY2A, CELP, KLK1, PDIA2,
RBPJL, CLDN10, PTF1A, AKR7A3, TMEM125, PRSS3P5, GJB1, IAPP, PPY, GLS2, TMPRSS2, GSTA2, ALDOB, BICDL2, CD24, HPN, VTCN1, SLC30A2, CFTR, SERPINA3, FGL1, OVOL2, LEFTY1, CRYBA2, NR0B2,
KCNK16, CASR, PRR15L, G6PC2, AMBP, FAAH2, TMEM52, GATM, DPEP1, CHGA, PRSS3P1, CTRL, RAP1GAP, SFRP5, BRSK2, BSPRY, TRPV6, CAMSAP3, CRB3, SLC30A8, HGD, CLDN3, CLDN4, CFC1, RP11-569D9.5,
RP11-709P2.1, MFSD6L, RP11-407N17.3, KDF1, EPCAM, LLGL2, KRTCAP3, AC068831.17, LARGE2, ERICH5, RP11-468N14.5, ALB, SCGB2A1, SLC35F3, ELMO3, TACSTD2, RORC, FAM3B, KCNJ16, PROM1, SLC43A1, NRTN, MYLK2, SERPINA6, CHRM3,
PRSS8, SMIM22, TMED11P, RHOV, TM4SF4, TPRN, SPINT1, ARHGDIG, GC, HNF4G, TECPR1, EPO, PRSS16, RP11-680E19.2, NKX6-1, NPHS1, ELF3, SCML2P1, FXYD2, PRODH2, CBLC, AP1M2, SPSB4, FGFR3, RAB25,
AC243734.1, WNK2, TMED6, ITIH4, REG4, EGF, CDX2, ANKRD22, ERO1B, REG3A, CLDN7, PAIP2B, CTNND2, HABP2, RBP1, GRB7, UNC5CL, NPM2, SHISAL2B, ABCC8, COMTD1, TRIM50, F11, PCSK1N, PKHD1,
MAT1A, IMPA2, HNF1A, KIF1A, LAD1, KCNJ11, PGGHG, ERP27, VGF, CCNO, ENTREP2, ELAPOR1, RP11-206P5.2, SYT6, GGT6, TTR, DERL3, KRT8, GATA4, INSM1, CDH1, RFX6, CHGB, SHC2, ACY3,
GPRIN2, XBP1, PDX1, HEYL, CAMK2N2, C1orf210, NEURL3, RP11-407P18.1, ESRP2, ARSL, UGT2B15, SPTBN2, RNF186, TMC4, ESRP1, CHMP4C, LSR, SCTR, SERPINB1, HTR3A, BNIP5, FA2H, C10orf120, DEFB1, HEPACAM2,
CNKSR1, RIPK4, SDHDP1, FAM174B, EDN3, KSR1, RP5-1187M17.10, ENKD1, RBBP8NL, CCDC187, RASSF7, PCP2, C1orf116, TMEM70, RP11-40A7.2, SLC44A3, EHF, SYTL1, ZNF98, CCDC110, MT1H, CHDH, NHSL3, SLC4A4, A1CF,
RHOXF1P3, ZNF710, MT1G, SOWAHB, FBXO2, PGBD5, CXCL17, CRACR2B, ANO9, TBC1D30, CELF3, RHOXF1P1, SUSD4, FFAR1, HOMER2, RP11-420K14.2, PRSS3, P2RX1, KCNK5, SLC38A8, SERPINA5, DDIT4, SEMA4B, FOXA2, CLPSL2,
ILDR1, RP4-809F18.1, NRG4, HOOK1, SPINT2, DUSP26, SDCBP2, SLC38A5, DLG3, PLXNA2, HID1, MAPK8IP1, BEX5, RAB17, FXYD3, SPATA2L, TMEM163, TPST2, UGT2A3, NPY, PDCD4, TC2N, PLPP5, FGFR4, PRSS22
